# beta-adrenergic receptor activity

Organism: Macaca mulatta
Source: Gene Ontology annotations
Aspect: molecular function
Evidence codes: IEA electronic annotation; ISS sequence or structural similarity

Combining with epinephrine or norepinephrine to initiate a change in cell activity via activation of a G protein, with pharmacological characteristics of beta-adrenergic receptors; the activity involves transmitting the signal to the Gs alpha subunit of a heterotrimeric G protein.

Genes annotated directly (1):
- ADRB3 (adrenoceptor beta 3): enables, IEA; ISS

Further genes annotated to more specific terms (3):
ADRB1, GPR88, ADRB2

Identifier: GO:0004939
Synonyms: beta adrenoceptor
Parent terms: is a adrenergic receptor activity
Child terms with annotated genes: beta1-adrenergic receptor activity (1); beta2-adrenergic receptor activity (2); beta3-adrenergic receptor activity (1)
